Organism: Homo sapiens
Source: Harmonizome dataset DISEASES Text-mining Gene-Disease Association Evidence Scores
Set type: disease
Association: gene-disease associations from automated text-mining of biomedical literature
Measurement: association by text-mining

Genes (22):
- CHGA (chromogranin A)
- ENO2 (enolase 2)
- PPY (pancreatic polypeptide)
- RECK (reversion inducing cysteine rich protein with kazal motifs)
- GCG (glucagon)
- SYP (synaptophysin)
- PYY (peptide YY)
- MMP9 (matrix metallopeptidase 9)
- LYZ (lysozyme)
- PDYN (prodynorphin)
- CCK (cholecystokinin)
- MIF (macrophage migration inhibitory factor)
- MKI67 (marker of proliferation Ki-67)
- ODC1 (ornithine decarboxylase 1)
- NTS (neurotensin)
- GRP (gastrin releasing peptide)
- ZNF135 (zinc finger protein 135)
- NPY (neuropeptide Y)
- B3GAT1 (beta-1,3-glucuronyltransferase 1)
- NCAM1 (neural cell adhesion molecule 1)
- POMC (proopiomelanocortin)
- HPD (4-hydroxyphenylpyruvate dioxygenase)

Set: auditory system cancer
An organ system cancer located_in the ear and characterized by uncontrolled cellular proliferation of the auditory organs. (Human Disease Ontology, DOID_833)
